# Yamato

Organism: Homo sapiens
Source: Enrichr library DepMap CRISPR GeneDependency CellLines 2023
Set type: genes whose CRISPR knockout reduces the fitness of a cancer cell line
Resource: https://depmap.org/

Genes (295):
AASDHPPT, ABRAXAS1, ACHE, ACTRT3, AKIRIN1, AKTIP, ALG10B, AMY2A, ANKRD65, ANP32E, APH1A, AQP7, ARHGEF33, ARL4D, ARRDC2, ARTN, ASCC3, ATP1B4, ATP23, ATP5ME, ATP5MG, ATP5PF, ATXN7L3, BARD1, BCL9,
BIRC6, BLTP2, BMPR1A, BRD2, BRD9, BSN, C1QBP, C9orf78, CACNA2D2, CACNB3, CAPN9, CARM1, CASC3, CATSPER1, CCDC12, CDK5RAP2, CDK6, CDS2, CENPX, CEP85, CEPT1, CHCHD3, CHD8, CIT, CITED4,
CLK2, CNOT9, COG2, COG4, COIL, CPD, CROCC, CSNK2A2, CTNNB1, CUBN, CYB5R4, DAZL, DCTN1, DEPDC1, DICER1, DLX5, DPH2, DRG1, DROSHA, DSTN, EEFSEC, EIF3L, EIF4H, EIF5B, EPOP,
EPS8L1, FAF2, FAM219A, FANCM, FERMT2, FEV, FOXO3, GART, GLI4, GMNN, GOLGA6B, GON4L, GPX8, H1-8, H3-4, H3C4, H3C7, HEATR6, HECTD1, HEXIM1, HK2, HS3ST3B1, HSD17B12, HSPA13, HSPA6,
HUS1, INTS10, JMJD6, JUND, KAT2A, KCNC4, KCNJ9, KIF14, KLF16, KRAS, KRTAP4-3, LACTB, LAGE3, LARP1, LEMD3, LENG1, LLPH, LRRN3, LSM12, LTB4R, MANBAL, MCMBP, MED10, MED19, MEIOC,
MEN1, MEOX2, METTL1, METTL17, MGAT1, MMP23B, MRPL14, MRPL24, MRPL44, MRPL48, MRPL51, MRPS26, MRPS28, MRPS35, MT1X, MTMR6, MXRA7, MYBL2, MZT2A, NAA30, NAA38, NAF1, NCOA4, NDE1, NDFIP2,
NDUFA12, NDUFA13, NDUFB8, NEU3, NFE2L3, NFKBIE, NISCH, NME2, NPB, NR0B2, NUDT16L1, NUFIP2, NUTM2A, NXT1, OR13H1, OR4N2, OR5B3, OR8A1, OVGP1, PABIR1, PARN, PCGF2, PCGF3, PCNT, PDCD5,
PDCD6IP, PDE12, PDSS1, PEX14, PEX6, PF4, PFDN4, PIAS1, PIGL, PIGS, PIK3CA, PIM3, PLA2G7, POLE3, POLQ, PPCS, PPL, PPM1N, PPP1R35, PPP4R3A, PRB2, PRCC, PRDM10, PRDM14, PRKAR1A,
PRRC2A, PSAT1, PSMG1, PSTK, PTH2, RAB11A, RANBP1, RANBP3, RASA4, RBM5, RBP3, RCN1, RDH10, RDM1, REM1, RHOF, RILP, RILPL1, RNF123, ROPN1, RPRD1B, RRAD, RSPH9, RSRC2, SCG5,
SDHAF1, SEC62, SELENOH, SERINC4, SETD1B, SETD5, SGCE, SINHCAF, SIX1, SLC25A38, SLC2A12, SLC35A1, SLC35A2, SLC39A10, SLC4A5, SLIRP, SMARCA4, SMARCD1, SMC1B, SMG8, SOWAHB, SPAG5, SPPL2C, SRRM2, SS18,
SSBP3, STAC3, STARD7, SUPT20H, SVBP, SYNCRIP, TADA2B, TADA3, TAF5L, TAF6L, TBC1D28, TBC1D9B, TCERG1, THAP3, TIMM17A, TIMMDC1, TIPRL, TM7SF2, TMEM11, TRIM28, TSC22D2, TSHB, TUBG2, TWF1, TXNRD1,
UBA5, UBE2Z, UBR5, UCK1, UQCRQ, USP18, VMA21, VMO1, VOPP1, WDR4, XKR7, XRCC1, YEATS2, YJEFN3, YPEL1, ZFC3H1, ZNF143, ZNF511, ZNF587, ZRANB2
